TTC23L (Homo sapiens): relations recorded in curated interaction databases

TTC23L interacts with AIRIM (IntAct/BioGRID) [PMID 32296183]; ANKRD11 (IntAct/BioGRID) [PMID 32296183]; CALCOCO2 (IntAct/BioGRID) [PMID 21516116]; CBY1 (IntAct/BioGRID) [PMID 25416956]; CCDC24 (IntAct/BioGRID) [PMID 32296183]; COL26A1 (IntAct) [PMID 32814053]; DNAAF11 (IntAct/BioGRID) [PMID 32296183]; DPF2 (IntAct/BioGRID) [PMID 32296183]; EFCAB7 (IntAct/BioGRID) [PMID 26186194, 28514442, 33961781]; EFHC1 (IntAct/BioGRID) [PMID 32296183]; EGLN3 (IntAct/BioGRID) [PMID 25416956]; EXOC5 (IntAct/BioGRID) [PMID 25416956]; FAM161B (IntAct/BioGRID) [PMID 32296183]; FGFR3 (IntAct) [PMID 32814053]; GRIN2C (IntAct) [PMID 32814053]; HRAS (IntAct) [PMID 32814053]; HSPA5 (IntAct) [PMID 32814053]; IQCE (IntAct/BioGRID) [PMID 24722188, 26186194, 28514442, 33961781]; KLF11 (IntAct) [PMID 32814053]; MIA2 (IntAct/BioGRID) [PMID 21516116, 25416956]; MSGN1 (IntAct/BioGRID) [PMID 32296183]; PICK1 (IntAct/BioGRID) [PMID 32296183]; SCNM1 (IntAct/BioGRID) [PMID 32296183]; SPG21 (IntAct/BioGRID) [PMID 32296183]; TSGA10IP (IntAct/BioGRID) [PMID 32296183].
TTC23L interacts with UBE3A (IntAct/BioGRID) [PMID 29426014]; UBQLN1 (IntAct) [PMID 32814053]; USP20 (BioGRID) [PMID 32296183]; VASP (IntAct/BioGRID) [PMID 26186194, 28514442, 33961781]; VPS9D1 (IntAct/BioGRID) [PMID 32296183]; ZNF784 (IntAct/BioGRID) [PMID 32296183].